# oxoglutarate dehydrogenase (succinyl-transferring) activity

Organism: Schizosaccharomyces pombe
Source: Gene Ontology annotations
Aspect: molecular function
Evidence codes: IBA biological aspect of ancestor; IEA electronic annotation

Catalysis of the reaction: N(6)-[(R)-lipoyl]-L-lysyl-[dihydrolipoyllysine-residue succinyltransferase] + 2-oxoglutarate + H+ = N(6)-[(R)-S(8)-succinyldihydrolipoyl]-L-lysyl-[dihydrolipoyllysine-residue succinyltransferase] + CO2.

Genes annotated directly (1):
- kgd1 (alpha-ketoglutarate dehydrogenase): enables, IEA; IBA

Identifier: GO:0004591
Synonyms: oxoglutarate dehydrogenase (lipoamide) activity
Parent terms: is a oxidoreductase activity, acting on the aldehyde or oxo group of donors, disulfide as acceptor
